Dpaa
Caenorhabditis elegans, WormBase anatomy annotations

embryonic cell

Identifier: WBbt:0006233
Parent terms: is a embryonic cell

Genes expressed here (3):
- pes-1 (Forkhead box protein pes-1): WBPaper00001926
- pal-1 (Homeobox protein pal-1): WBPaper00004499
- fkh-2 (Forkhead box protein fkh-2): WBPaper00004461

Genes expressed here: WBPaper00040986 (15):
attf-4, C25D7.10, cdc-5L, ceh-21, ceh-41, dhhc-10, die-1, elt-6, fkh-4, lin-26, mep-1, myrf-2, nhr-79, saeg-2, T22C8.3
